# Weill-Marchesani syndrome 4

Organism: Xenopus laevis
Source: Alliance of Genome Resources disease annotations
Evidence codes: IEA electronic annotation

A Weill-Marchesani syndrome that has material basis in homozygous mutation in the ADAMTS17 gene on chromosome 15q26.

Associated genes (2):
- adamts17.L (ADAM metallopeptidase with thrombospondin type 1 motif 17 L homeolog): implicated via orthology, IEA based on ADAMTS17 (Hsa)
- adamts17.S (ADAM metallopeptidase with thrombospondin type 1 motif 17 S homeolog): implicated via orthology, IEA based on ADAMTS17 (Hsa)

Identifier: DOID:0061276
Synonyms: ADAMTS17-RELATED CONDITION; ADAMTS17-RELATED DISORDER; WEILL-MARCHESANI 4 SYNDROME, RECESSIVE; Weill-Marchesani-like syndrome; WMS4; WMSL
Parent terms: is a Weill-Marchesani syndrome; is a autosomal recessive disease
